Organism: Dictyostelium discoideum
Source: Gene Ontology annotations
Aspect: biological process
Evidence codes: IBA biological aspect of ancestor

Genes annotated directly (1):
- apm4 (clathrin-adaptor medium chain AP-4): involved in, IBA

GO term: Golgi to lysosome transport
The directed movement of substances from the Golgi to lysosomes.
Identifier: GO:0090160
Parent terms: is a Golgi to vacuole transport; is a lysosomal transport; is a cytosolic transport
